GO term: GMP catabolic process
Species: Bos taurus
Database: Gene Ontology annotations
Description: The chemical reactions and pathways resulting in the breakdown of GMP, guanosine monophosphate.
Identifier: GO:0046038
Synonyms: GMP breakdown; GMP catabolism; GMP degradation
Parent terms: is a purine ribonucleotide catabolic process; is a purine ribonucleoside monophosphate catabolic process; is a GMP metabolic process
Aspect: biological process
Evidence codes: IEA electronic annotation; ISS sequence or structural similarity; NAS non-traceable author statement; TAS traceable author statement

Genes annotated directly (4):
- HPRT1 (hypoxanthine phosphoribosyltransferase 1): involved in, ISS
- PDE2A (phosphodiesterase 2A): involved in, NAS PMID:1654333; TAS PMID:1654333
- GDA (guanine deaminase): involved in, IEA
- URAD (ureidoimidazoline (2-oxo-4-hydroxy-4-carboxy-5-) decarboxylase): involved in, IEA
